Organism: Mus musculus
Source: Gene Ontology annotations
Aspect: biological process
Evidence codes: IMP mutant phenotype

Genes annotated directly (5):
- Atp6v1b1 (ATPase, H+ transporting, lysosomal V1 subunit B1): acts upstream of or within, IMP PMID:24051376
- Comt (catechol-O-methyltransferase): acts upstream of or within, IMP PMID:12188925; IMP PMID:19770404
- Ednrb (endothelin receptor type B): involved in, IMP PMID:16868309
- Mllt6 (myeloid/lymphoid or mixed-lineage leukemia; translocated to, 6): acts upstream of or within, IMP PMID:21546577
- Nr3c2 (nuclear receptor subfamily 3, group C, member 2): acts upstream of or within, IMP PMID:9689096

GO term: renal sodium excretion
The elimination of sodium ions from peritubular capillaries (or surrounding hemolymph in invertebrates) into the renal tubules to be incorporated subsequently into the urine.
Identifier: GO:0035812
Parent terms: is a renal tubular secretion; part of sodium ion homeostasis
